Set: Ovary Female 30-39
Species: Homo sapiens
Database: Enrichr library GTEx Tissues V8 2023
Set type: genes expressed above or below average in a tissue or tissue sample
Resource: https://gtexportal.org/home/

Up-regulated or higher (100):
BST2, MMP21, GSTM5, OBSL1, TENM4, TCF23, EML5, FBXO21, RASL11B, WT1, PTK7, RBP1, UBXN8, BNC2, TMEM221, ADAMTS16, CDH23, DET1, HS3ST1, NYNRIN, GREB1, NLGN4X, ESR2, LPAR4, ARX,
ROBO3, ZP4, NECAB3, PROK1, ACSM3, GALNT10, SULF2, CDH11, FKBP7, COL16A1, ZNF66, SLC8B1, PEG3, NR2F2, MCC, ANGPTL5, CRIPTO, IGSF10, MDK, TRABD2A, DAPK1, CCL26, GATA4, TCEAL4, EPCIP,
GATA6, ADRB3, TSHZ1, ECEL1, WFIKKN2, C7, SIGLEC16, CHST7, PLCXD3, LHX9, SNCAIP, SIGLEC11, CTH, GLI2, TMEM98, LRRC17, FOXL2NB, MOB3B, COLEC11, CASP9, NRK, NLRP5, TRIB2, CLSTN2, CPZ,
PRPS2, WIPF3, CRIPTO3, TSHZ3, SMC5, ST13, SIMC1, HSD17B1, VWCE, SYTL4, KLHDC8A, SLC7A2, PDGFRA, VLDLR, PADI6, SOX4, FOXL2, BAMBI, ARMCX4, ASIP, TCEAL1, IGFBP5, CCDC8, MEX3A, INHA
